Set: transforming growth factor beta receptor binding (GO:0005160)
Species: Caenorhabditis elegans
Database: WormEnrichr library GO Molecular Function AutoRIF
Set type: genes linked to the term through PubMed papers that mention both

Genes (50):
daf-4, sfa-1, bra-1, daf-8, sap-49, nlg-1, daf-1, lin-12, lgg-1, dbl-1, pdr-1, lon-2, scd-2, daf-3, age-1, daf-28, unc-129, daf-12, lin-31, gpa-3, rop-1, gpn-1, epg-7, skp-1, daf-2,
alr-1, nrx-1, mut-16, daf-7, dkf-1, F46C5.9, exp-1, daf-14, sma-2, daf-9, bra-2, myo-2, unc-130, ins-18, daf-16, madd-4, unc-6, let-363, hlh-30, unc-49, ins-7, rpm-1, fsn-1, lag-2, rab-5
